# 20124476-SuppTable3

Organism: Homo sapiens
Source: Harmonizome dataset GeneSigDB Published Gene Signatures
Set type: PubMedID
Association: gene-PubMedID associations by PubMedID of publication reporting gene signature
Measurement: association by data aggregation

Genes (12):
CDK2AP1, CNN3, CNR1, CSNK1E, DBN1, FARP1, HMGB3, LGALS3BP, PON2, RNGTT, SETMAR, SOX11

Study: PMID:20124476
Link: http://genesigdb.org/genesigdb/signaturedetail.jsp?signatureId=20124476-SuppTable3
